Organism: Homo sapiens
Source: MSigDB 2026.2.Hs, KEGG MEDICUS pathways

Members (29):
- ACTA1 (actin alpha 1, skeletal muscle)
- FHOD3 (formin homology 2 domain containing 3)
- PDLIM1 (PDZ and LIM domain 1)
- PDLIM7 (PDZ and LIM domain 7)
- FHL2 (four and a half LIM domains 2)
- CSRP3 (cysteine and glycine rich protein 3)
- DAAM2 (dishevelled associated activator of morphogenesis 2)
- MYOZ3 (myozenin 3)
- MYOT (myotilin)
- PDLIM5 (PDZ and LIM domain 5)
- ACTN2 (actinin alpha 2)
- MYPN (myopalladin)
- PDLIM2 (PDZ and LIM domain 2)
- DAAM1 (dishevelled associated activator of morphogenesis 1)
- C10orf71 (chromosome 10 open reading frame 71)
- CSRP1 (cysteine and glycine rich protein 1)
- PDLIM4 (PDZ and LIM domain 4)
- ANKRD1 (ankyrin repeat domain 1)
- ACTN3 (actinin alpha 3)
- ANKRD2 (ankyrin repeat domain 2)
- ACTC1 (actin alpha cardiac muscle 1)
- PDLIM3 (PDZ and LIM domain 3)
- FHL1 (four and a half LIM domains 1)
- FLNC (filamin C)
- FHL3 (four and a half LIM domains 3)
- MYOZ2 (myozenin 2)
- MYOZ1 (myozenin 1)
- LDB3 (LIM domain binding 3)
- ANKRD23 (ankyrin repeat domain 23)

Gene set: KEGG_MEDICUS_REFERENCE_SARCOMERE_Z_DISC
Pathway Definition from KEGG: Actin_thin_filament == ACTA/C == (MYOT+ACTN2/3) == (MLP,MYOZ,MYPN,MARP,FLNC,Formin,CEFIP). Sarcomere, Z-disc. Pathway ID: N01820. Pathway type: Reference. Pathway class: nt06539 Cytoskeleton in muscle cells.
Exact source: N01820
